# excitatory chemical synaptic transmission

Organism: Homo sapiens
Source: Harmonizome dataset GO Biological Process Annotations 2023
Set type: biological process
Association: gene-biological process associations from curated gene annotations
Measurement: association by literature curation

Genes (7):
GRIN1 GRIN2A GRIN2B GRIN2C GRIN2D PDLIM4 SHISA6

Link: http://amigo.geneontology.org/amigo/term/GO_0098976
